# cell-cell junction maintenance

Organism: Canis lupus familiaris
Source: Gene Ontology annotations
Aspect: biological process
Evidence codes: IBA biological aspect of ancestor; IEA electronic annotation

The maintenance of junctions between cells.

Genes annotated directly (1):
- CD177 (CD177 molecule): involved in, IBA; IEA

Genes annotated directly: involved in, IEA (5):
- F2RL1 (F2R like trypsin receptor 1)
- CLDN3 (claudin 3)
- F2R (coagulation factor II thrombin receptor)
- A0A8I3PBL6
- CSF1R (colony stimulating factor 1 receptor)

Further genes annotated to more specific terms (9):
- AFDN (afadin, adherens junction formation factor)
- CAMSAP3 (calmodulin regulated spectrin associated protein family member 3)
- DSP (desmoplakin)
- FERMT2 (FERM domain containing kindlin 2)
- INAVA (innate immunity activator)
- MTSS1 (MTSS I-BAR domain containing 1)
- PKP1 (plakophilin 1)
- PLEKHA7 (pleckstrin homology domain containing A7)
- WHRN (whirlin)

Identifier: GO:0045217
Synonyms: intercellular junction maintenance
Parent terms: is a cell junction maintenance; is a cell-cell junction organization
Child terms with annotated genes: desmosome maintenance (2); adherens junction maintenance (6); paranodal junction maintenance (1)
